# BATF2 (basic leucine zipper ATF-like transcription factor 2)

Organism: Homo sapiens
Source: ChEA3 tissue library, circulatory
Content: genes co-expressed with the factor in samples of this tissue

Co-expressed genes (300):
TAP1, TAP2, UBE2L6, ETV7, DTX3L, WARS1, STAT1, PARP9, GBP1, APOL3, RTP4, LGALS9, HLA-DOB, EPSTI1, TRIM21, LAP3, IFIT3, IFITM1, IRF1, IFIH1, UBD, USP18, SMTNL1, CXCL11, OAS1,
ACSM4, TTLL6, TRIM14, IFIT5, DDX60, CMPK2, RIGI, TLR3, SP110, SNAPC1, RSAD2, OAS3, ACR, TRIM22, MC5R, SLC8A2, OAS2, DCLRE1CP1, MX1, TEKT1, MIA-RAB4B, HELZ2, IFIT1, HERC6, NHLH1,
CXCL10, GBP4, FBXO39, OR7E115P, OR2I1, SHFL, ISG15, IL15RA, SRMS, IFI6, ADAR, OASL, ATP2B3, PATL1, DDX60L, FAM194C, TDRD7, IFIT2, CYP1A1, PNPT1, RP11-113K21.3, APOL1, GBP5, IRF7, RP4-641G12.3,
PARP12, SP140L, SLC15A3, ACTRT1, CDC42EP1, GNAT1, USP36, FUT7, RRH, PARP14, SMIM23, SLC25A28, HERC5, PARP10, CEACAM20, MX2, PML, TECTA, GPR142, UNC5CL, OR2K2, SQSTM1, IFI16, NLRP9, CTD-2521M24.13,
DASS-161H22.6, EPHA8, SAMD9L, RP1-102E24.6, NXF5, TRIM25, IFNA20P, VWA3A, MAJIN, HSD3B2, NPBWR1, CD274, RPS20P23, ERN1, PALM2AKAP2, TRPM1, GBP2, DHX58, AMH, FOSL1, EN2, PLSCR1, RP11-1277A3.2, LLNLR-304A6.2, NEURL3,
NLRC5, GJB4, SAMD9, MLKL, VRK2, NMI, ZNFX1, STX1A, ZRSR2P1, HMGA1, NOP14, HSD17B3, MYD88, PSMB8, CMTR1, ABCB11, GJB5, TRIM26, SLC12A7, SPATA22, AC009950.1, PRDM10, RP11-476C8.2, OGFR, IDO1,
SLC5A11, ERAP2, GDF15, NLGN3, CDV3, SLC6A13, RIPOR1, BCAN, ZCCHC2, AOC2, GOLM1, SPMIP4, LY6G6C, TWNK, CCNB3, GTPBP1, SLC10A5, PTBP1, TIGD4, GBP3, EPHA2, GRIK4, SP6, SHISA5, ATE1OSP,
GAL3ST1, ARL14, N4BP1, LRIT3, ZNF296, PYY2, SEPTIN14P4, CTRB2, RP11-1348G14.6, GPATCH1, HSF5, TRIM69, HGFAC, RNF114, BNIP5, RP11-195E2.1, IFI44, CTRB1, IL18BP, CLASRP, ZC3H18, EIF4G1, RP11-108F13.2, SLC35G2, ZNF438,
PLAC8L1, BRPF3, DHX37, FBRS, SH2D4B, AC068134.10, FERMT3, CPLX3, SRP68, RP11-694I15.7, NR3C2, OR10J3, FBXO6, EIF2AK2, SAP130, GABRR2, ATXN1L, SAMHD1, ZNF385A, SF1, GPR4, CLDN6, CANX, CPO, RP11-1319K7.1,
RP11-195E2.2, PRSS51, GPATCH4, ZC3H3, OLIG2, ACIN1, ATP6V1G2-DDX39B, PSMB9, UGT3A2, GNG3, HSD3B1, DDX31, SMCO2, NCOR2, PPP1R18, IL4I1, PPRC1, BRAP, CR1L, RRN3, RP11-55J15.2, RP11-686D22.3, NUB1, GMEB2, RP5-1055C14.6,
INO80, GH1, ALKBH1, AP3D1, RP11-1094M14.8, KCMF1, ANO7L1, HLA-C, SERINC4, PRSS3P4, LRRC59, PYY, PPAN-P2RY11, TEKT5, RAD23BP3, CYP21A1P, LYAR, APOL2, CSRNP2, REM2, ZNF697, RP11-589M4.2, PPP1R15A, KLRG2, FCF1P2,
IFNB1, RP11-33O4.2, TRIM64B, SPATS2L, RP11-12D24.6, DDX21, CD207, LY6E, STRN4, FNDC8, TICAM1, PRDM4, RP11-730A19.9, IFI27, GAGE13, UBQLNL, THEMIS3P, HSPA5, AKAP17A, UNC93B1, EGFL7, HPX, RNF213, PALB2, PNO1
